Organism: Escherichia coli K-12
Source: Gene Ontology annotations
Aspect: biological process
Evidence codes: IEA electronic annotation; IMP mutant phenotype

Genes annotated directly (1):
- mntH (Mn(2(+)):H(+) symporter): acts upstream of or within, IMP PMID:10712688; IMP PMID:15641799

Genes annotated directly: involved in, IEA (5):
bfr, feoB, fieF, fes, ftnA

Further genes annotated to more specific terms (46):
- acrB (multidrug efflux pump RND permease AcrB)
- afuC (ABC transporter ATP-binding protein AfuC)
- ccmA (cytochrome c maturation protein A)
- ccmB (cytochrome c maturation protein B)
- ccmC (cytochrome c maturation protein C)
- ccmD (cytochrome c maturation protein D)
- ccmE (periplasmic heme chaperone)
- ccmF (holocytochrome c synthase CcmF component)
- cirA (Fe-catecholate outer membrane transporter CirA)
- cydC (heme ABC transporter subunit CydC)
- cydD (heme ABC transporter subunit CydD)
- dppA (dipeptide ABC transporter periplasmic binding protein)
- dppB (dipeptide ABC transporter membrane subunit DppB)
- dppC (dipeptide ABC transporter membrane subunit DppC)
- dppD (dipeptide ABC transporter ATP binding subunit DppD)
- dppF (dipeptide ABC transporter ATP binding subunit DppF)
- efeB (heme-containing peroxidase/deferrochelatase)
- entS (enterobactin exporter EntS)
- exbB (Ton complex subunit ExbB)
- fecA (ferric citrate outer membrane transporter)
- fecB (ferric citrate ABC transporter periplasmic binding protein)
- fecC (ferric citrate ABC transporter membrane subunit FecC)
- fecD (ferric citrate ABC transporter membrane subunit FecD)
- fecE (ferric citrate ABC transporter ATP binding subunit)
- feoC
- fepA (ferric enterobactin outer membrane transporter)
- fepB (ferric enterobactin ABC transporter periplasmic binding protein)
- fepC (ferric enterobactin ABC transporter ATP binding subunit)
- fepD (ferric enterobactin ABC transporter membrane subunit FebD)
- fepE (polysaccharide co-polymerase family protein FepE)
- fepG (ferric enterobactin ABC transporter membrane subunit FepG)
- fhuA (ferrichrome outer membrane transporter/phage receptor)
- fhuB (Fe(3(+)) hydroxamate ABC transporter membrane subunit)
- fhuC (Fe(3(+)) hydroxamate ABC transporter ATP binding subunit)
- fhuD (Fe(3(+)) hydroxamate ABC transporter periplasmic binding protein)
- fhuE (ferric coprogen/ferric rhodotorulic acid outer membrane transporter)
- fhuF (ferric-siderophore reductase FhuF)
- fiu (Fe catecholate outer membrane transporter Fiu)
- mppA (murein tripeptide ABC transporter periplasmic binding protein)
- nfeF (NADPH-dependent Fe(3(+))-chelate reductase)
- nrfE (putative cytochrome c-type biogenesis protein NrfE)
- pqqU (pyrroloquinoline quinone outer membrane transporter)
- tolC (outer membrane channel TolC)
- tonB (Ton complex subunit TonB)
- yddB (putative TonB-dependent receptor YddB)
- zupT (divalent metal ion transporter ZupT)

GO term: iron ion transport
The directed movement of iron (Fe) ions into, out of or within a cell, or between cells, by means of some agent such as a transporter or pore.
Identifier: GO:0006826
Synonyms: iron transport
Parent terms: is a transition metal ion transport
Child terms with annotated genes: iron import into cell (32); iron ion transmembrane transport (23); iron coordination entity transport (43)
